# Neuron, Lung, Small Cell Lung Cancer

Organism: Homo sapiens
Source: CellMarker 2.0
Tissue: Lung
Condition: Small Cell Lung Cancer

Marker genes (3):
- INSM1 (INSM transcriptional repressor 1): experiment (PMID 32721553)
- SYP (synaptophysin): experiment (PMID 32721553)
- CHGA (chromogranin A): experiment (PMID 32721553)

Cell Ontology: CL:0000540
Papers: The Rare YAP1 Subtype of SCLC Revisited in a Biobank of 39 Circulating Tumor Cell Patient Derived Explant Models: A Brief Report. Journal of thoracic oncology : official publication of the International 2020 (PMID 32721553)
